Tetrahexosylceramide (d18:1/24:0)
Homo sapiens, Harmonizome dataset HMDB Metabolites of Enzymes

Link: http://www.hmdb.ca/metabolites/HMDB04967
Set type: metabolite
Association: protein-metabolite associations by manual literature curation
Measurement: association by literature curation

Genes (57):
- PIGP (phosphatidylinositol glycan anchor biosynthesis class P)
- PIGA (phosphatidylinositol glycan anchor biosynthesis class A)
- GBGT1 (globoside alpha-1,3-N-acetylgalactosaminyltransferase 1 (FORS blood group))
- UGCG (UDP-glucose ceramide glucosyltransferase)
- ACER1 (alkaline ceramidase 1)
- GM2A (ganglioside GM2 activator)
- PIGV (phosphatidylinositol glycan anchor biosynthesis class V)
- CPTP (ceramide-1-phosphate transfer protein)
- CERT1 (ceramide transporter 1)
- ASAH2 (N-acylsphingosine amidohydrolase 2)
- ASAH1 (N-acylsphingosine amidohydrolase 1)
- GLTP (glycolipid transfer protein)
- CERS1 (ceramide synthase 1)
- PIGH (phosphatidylinositol glycan anchor biosynthesis class H)
- PLEKHA8 (pleckstrin homology domain containing A8)
- PIGC (phosphatidylinositol glycan anchor biosynthesis class C)
- PIGW (phosphatidylinositol glycan anchor biosynthesis class W)
- GBA2 (glucosylceramidase beta 2)
- CD1B (CD1b molecule)
- CD1C (CD1c molecule)
- GPAA1 (glycosylphosphatidylinositol anchor attachment 1)
- PIGK (phosphatidylinositol glycan anchor biosynthesis class K)
- PIGS (phosphatidylinositol glycan anchor biosynthesis class S)
- PIGY (phosphatidylinositol glycan anchor biosynthesis class Y)
- PIGB (phosphatidylinositol glycan anchor biosynthesis class B)
- SMPD3 (sphingomyelin phosphodiesterase 3)
- PIGO (phosphatidylinositol glycan anchor biosynthesis class O)
- SMPD1 (sphingomyelin phosphodiesterase 1)
- ACER2 (alkaline ceramidase 2)
- PIGU (phosphatidylinositol glycan anchor biosynthesis class U)
- SMPD2 (sphingomyelin phosphodiesterase 2)
- CD1D (CD1d molecule)
- PIGT (phosphatidylinositol glycan anchor biosynthesis class T)
- CERS5 (ceramide synthase 5)
- ABCA7 (ATP binding cassette subfamily A member 7)
- PIGZ (phosphatidylinositol glycan anchor biosynthesis class Z (Gwada blood group))
- GLTPD2 (glycolipid transfer protein domain containing 2)
- CD1A (CD1a molecule)
- SMPD4 (sphingomyelin phosphodiesterase 4)
- ENPP7 (ectonucleotide pyrophosphatase/phosphodiesterase 7)
- GBA1 (glucosylceramidase beta 1)
- LBP (lipopolysaccharide binding protein)
- PIGF (phosphatidylinositol glycan anchor biosynthesis class F)
- PIGG (phosphatidylinositol glycan anchor biosynthesis class G (EMM blood group))
- PLEKHA8P1 (pleckstrin homology domain containing A8 pseudogene 1)
- KLRB1 (killer cell lectin like receptor B1)
- ASAH2B (N-acylsphingosine amidohydrolase 2B)
- NPC2 (NPC intracellular cholesterol transporter 2)
- GALC (galactosylceramidase)
- CD1E (CD1e molecule)
- PIGN (phosphatidylinositol glycan anchor biosynthesis class N)
- PIGL (phosphatidylinositol glycan anchor biosynthesis class L)
- PIGX (phosphatidylinositol glycan anchor biosynthesis class X)
- B3GNT5 (UDP-GlcNAc:betaGal beta-1,3-N-acetylglucosaminyltransferase 5)
- PIGQ (phosphatidylinositol glycan anchor biosynthesis class Q)
- PIGM (phosphatidylinositol glycan anchor biosynthesis class M)
- B3GALT5 (beta-1,3-galactosyltransferase 5)
